anterior-posterior compartment boundary of the leg disc
Drosophila melanogaster, Alliance of Genome Resources curated wild-type expression

A compartment boundary that divides the leg disc into anterior and posterior compartments.

Identifier: FBbt:00111522
Synonyms: anterior-posterior compartment boundary of the ventral thoracic disc
Parent terms: is a anterior-posterior compartment boundary of imaginal disc; part of leg disc

Genes expressed here (5):
- dpp (decapentaplegic): (third instar larval stage, in situ reporter) PMID:8145818; (larval stage, in situ reporter) PMID:7969450; 1 more
- Sox15 (Sox box protein 15): (third instar larval stage, RNA in situ) PMID:11731252
- rdx (roadkill): (third instar larval stage, in situ reporter) PMID:16740475; (third instar larval stage, RNA in situ) PMID:16740475
- bi (bifid): (prepupal stage, in situ reporter) PMID:17893729; (third instar larval stage L2, in situ reporter) PMID:17893729; 2 more
- cv-2 (crossveinless 2): (third instar larval stage, in situ reporter) PMID:10952893
